Organism: Homo sapiens
Source: miEAA, miRTarBase mature

microRNAs (34):
- hsa-miR-455-3p
- hsa-miR-544a
- hsa-miR-6832-3p
- hsa-miR-548ac
- hsa-miR-4755-5p
- hsa-miR-380-3p
- hsa-miR-548z
- hsa-miR-1228-3p
- hsa-miR-3938
- hsa-miR-26b-5p
- hsa-miR-6731-3p
- hsa-miR-362-3p
- hsa-miR-623
- hsa-miR-507
- hsa-miR-1306-5p
- hsa-miR-877-3p
- hsa-miR-548h-3p
- hsa-miR-211-5p
- hsa-miR-329-3p
- hsa-miR-411-3p
- hsa-miR-5006-3p
- hsa-miR-379-3p
- hsa-miR-8485
- hsa-miR-548bb-3p
- hsa-miR-450b-5p
- hsa-miR-4495
- hsa-miR-548d-3p
- hsa-miR-557
- hsa-miR-204-5p
- hsa-miR-3613-3p
- hsa-miR-320a-3p
- hsa-miR-484
- hsa-miR-3680-3p
- hsa-miR-2110

microRNA set: BRD4
